GO term: histone mRNA metabolic process
Species: Bos taurus
Database: Gene Ontology annotations
Description: The chemical reactions and pathways involving an mRNA encoding a histone.
Identifier: GO:0008334
Synonyms: histone mRNA metabolism
Parent terms: is a mRNA metabolic process
Child terms with annotated genes: mRNA 3'-end processing by stem-loop binding and cleavage (4); histone mRNA catabolic process (6)
Aspect: biological process
Evidence codes: IEA electronic annotation; ISS sequence or structural similarity

Genes annotated directly (4):
- NCBP1 (nuclear cap binding protein subunit 1): involved in, IEA
- MBLAC1 (metallo-beta-lactamase domain containing 1): involved in, ISS
- CNPY4 (canopy FGF signaling regulator 4): involved in, IEA
- NCBP2 (nuclear cap binding protein subunit 2): involved in, IEA

Further genes annotated to more specific terms (10):
- CPSF2 (cleavage and polyadenylation specific factor 2)
- SLBP (stem-loop histone mRNA binding protein)
- TENT2 (terminal nucleotidyltransferase 2)
- EXOSC10 (exosome component 10)
- LSM11 (LSM11, U7 small nuclear RNA associated)
- MTPAP (mitochondrial poly(A) polymerase)
- EXOSC4 (exosome component 4)
- CPSF3 (cleavage and polyadenylation specific factor 3)
- LSM1 (LSM1 homolog, mRNA degradation associated)
- DCP2 (decapping mRNA 2)
